Organism: Homo sapiens
Source: Probes & Drugs

Targets (13):
- CYP1A2 (cytochrome P450 family 1 subfamily A member 2): biochemical pActivity 5.4
- ABCC4 (ATP binding cassette subfamily C member 4 (PEL blood group)): cellular pActivity 4.81
- TUBB4B (tubulin beta 4B class IVb): inhibitor
- HTT (huntingtin): biochemical pActivity 5.25
- ALDH1A1 (aldehyde dehydrogenase 1 family member A1): biochemical pActivity 4.95
- HIF1A (hypoxia inducible factor 1 subunit alpha): biochemical pActivity 5.8
- LEF: biochemical pActivity 5.6
- ABL1 (ABL proto-oncogene 1, non-receptor tyrosine kinase): biochemical pActivity 5.32
- KDR (kinase insert domain receptor): biochemical pActivity 5.4; cellular pActivity 5.06
- IMPA1 (inositol monophosphatase 1): biochemical pActivity 4.55
- CDPK1: biochemical pActivity 6.17
- TUBA1A (tubulin alpha 1a): inhibitor
- LMNA (lamin A/C): biochemical pActivity 6.05

Compound: MEBENDAZOLE
